RKN
Homo sapiens, Harmonizome dataset COSMIC Cell Line Gene CNV Profiles

cell line derived from soft_tissue (Cancer Cell Line Encyclopedia)

Set type: cell line
Association: gene-cell line associations by copy number variation of gene across cell lines
Measurement: copy number variation by microarray

High copy number (58):
- FGD4 (FYVE, RhoGEF and PH domain containing 4)
- RNU6-78P (RNA, U6 small nuclear 78, pseudogene)
- RESF1 (retroelement silencing factor 1)
- H3-5 (H3.5 histone)
- DNM1L (dynamin 1L)
- DENND5B-AS1 (DENND5B antisense RNA 1)
- PKP2 (plakophilin 2)
- AMN1 (antagonist of mitotic exit network 1 homolog)
- ETFBKMT (electron transfer flavoprotein subunit beta lysine methyltransferase)
- BICD1 (BICD cargo adaptor 1)
- YARS2 (tyrosyl-tRNA synthetase 2)
- DENND5B (DENN domain containing 5B)
- TMTC1 (transmembrane O-mannosyltransferase targeting cadherins 1)
- SINHCAF (SIN3-HDAC complex associated factor)
- FLJ13224 (uncharacterized LOC79857)
- KCNJ8 (potassium inwardly rectifying channel subfamily J member 8)
- OVOS2P (ovostatin 2, pseudogene)
- OVCH1 (ovochymase 1)
- CAPRIN2 (caprin family member 2)
- ERGIC2 (ERGIC and golgi 2)
- FAR2 (fatty acyl-CoA reductase 2)
- IPO8 (importin 8)
- OVCH1-AS1 (OVCH1 antisense RNA 1)
- ST8SIA1 (ST8 alpha-N-acetyl-neuraminide alpha-2,8-sialyltransferase 1)
- CMAS (cytidine monophosphate N-acetylneuraminic acid synthetase)
- ABCC9 (ATP binding cassette subfamily C member 9)
- CCDC91 (coiled-coil domain containing 91)
- MRPS35 (mitochondrial ribosomal protein S35)
- REP15 (RAB15 effector protein)
- MANSC4 (MANSC domain containing 4)
- KLHL42 (kelch like family member 42)
- ETNK1 (ethanolamine kinase 1)
- PTHLH (parathyroid hormone like hormone)
- C2CD5 (C2 calcium dependent domain containing 5)
- PPFIBP1 (PPFIB scaffold protein 1)
- SMCO2 (single-pass membrane protein with coiled-coil domains 2)
- BMAL2 (basic helix-loop-helix ARNT like 2)
- C12orf71 (chromosome 12 open reading frame 71)
- MED21 (mediator complex subunit 21)
- TM7SF3 (transmembrane 7 superfamily member 3)
- FGFR1OP2 (FGFR1 oncogene partner 2)
- INTS13 (integrator complex subunit 13)
- BHLHE41 (basic helix-loop-helix family member e41)
- STK38L (serine/threonine kinase 38 like)
- MIR920 (microRNA 920)
- RASSF8 (Ras association domain family member 8)
- RASSF8-AS1 (RASSF8 antisense RNA 1)
- SSPN (sarcospan)
- MIR4302 (microRNA 4302)
- ITPR2 (inositol 1,4,5-trisphosphate receptor type 2)
- LINC00477 (long independently transcribed non-coding RNA 477)
- SOX5 (SRY-box transcription factor 5)
- LINC02909 (long independently transcribed non-coding RNA 2909)
- BCAT1 (branched chain amino acid transaminase 1)
- IRAG2 (inositol 1,4,5-triphosphate receptor associated 2)
- DNAI7 (dynein axonemal intermediate chain 7)
- ETFRF1 (electron transfer flavoprotein regulatory factor 1)
- KRAS (KRas proto-oncogene, GTPase)

Low copy number (10):
TFDP3, HS6ST2, MBNL3, USP26, HS6ST2-AS1, GPC3, GPC4, UGT2B28, RPA4, DIAPH2
